Organism: Homo sapiens
Source: Probes & Drugs

Targets (10):
- ALDH1A1 (aldehyde dehydrogenase 1 family member A1): biochemical pActivity 4.55
- AMPC: biochemical pActivity 4.0
- APAF1 (apoptotic peptidase activating factor 1): biochemical pActivity 4.69
- ERVW-4 (endogenous retrovirus group W member 4): biochemical pActivity 6.01
- FFP: biochemical pActivity 4.25
- FTL (ferritin light chain): biochemical pActivity 4.8
- GAG-POL: inhibitor
- MAPK1 (mitogen-activated protein kinase 1): biochemical pActivity 4.5
- NPSR1 (neuropeptide S receptor 1): biochemical pActivity 5.0
- RORC (RAR related orphan receptor C): biochemical pActivity 4.65

Compound: CALANOLIDE A
